GO term: nitric oxide binding
Species: Arabidopsis thaliana
Database: Gene Ontology annotations
Description: Binding to nitric oxide (NO).
Identifier: GO:0070026
Synonyms: nitrogen monoxide binding; nitrosyl binding; NO binding
Parent terms: is a small molecule binding
Aspect: molecular function
Evidence codes: IDA direct assay

Genes annotated directly (2):
- NOGC1 (flavin containing monooxygenase FMO GS-OX-like protein): enables, IDA PMID:21820435
- LRB3 (BTB/POZ/Kelch-associated protein): enables, IDA PMID:31344907
